# D-glucose:sodium symporter activity

Organism: Mus musculus
Source: Gene Ontology annotations
Aspect: molecular function
Evidence codes: EXP inferred from experiment; IBA biological aspect of ancestor; IDA direct assay; IEA electronic annotation; ISO sequence orthology; ISS sequence or structural similarity

Enables the transfer of a solute or solutes from one side of a membrane to the other according to the reaction: D-glucose(out) + Na+(out) = D-glucose(in) + Na+(in).

Genes annotated directly (7):
- Slc5a4b (solute carrier family 5 (neutral amino acid transporters, system A), member 4b): enables, EXP PMID:22301059; IEA
- Slc5a4a (solute carrier family 5, member 4a): enables, IDA PMID:20392930
- Slc5a2 (solute carrier family 5 (sodium/glucose cotransporter), member 2): enables, ISS; IBA; ISO; IEA
- Slc5a1 (solute carrier family 5 (sodium/glucose cotransporter), member 1): enables, IDA PMID:22124465; EXP PMID:28974690; ISO; ISS; 2 more
- Slc60a2c (solute carrier family 60 member 2C): enables, ISO
- Slc5a3 (solute carrier family 5 (inositol transporters), member 3): enables, IEA
- Slc5a11 (solute carrier family 5 (sodium/glucose cotransporter), member 11): enables, ISS

Shown not to apply (1):
- Slc5a4a : enables, IDA PMID:22301059

Identifier: GO:0005412
Synonyms: glucose:sodium symporter activity; sodium/glucose symporter activity
Parent terms: is a carbohydrate:monoatomic cation symporter activity; is a solute:sodium symporter activity; is a D-glucose transmembrane transporter activity
Child terms with annotated genes: low-affinity D-glucose:sodium symporter activity (1)
